# Muggenthaler-Chowdhury-Chioza syndrome

Organism: Xenopus laevis
Source: Alliance of Genome Resources disease annotations
Evidence codes: IEA electronic annotation

A syndrome characterized by craniofacial dysmorphism, most consistently hypertelorism and a broad flat nose, myopia, and variable additional features including congenital cardiac anomalies, orofacial clefting, and hearing loss that has material basis in homozygous or compound heterozygous mutation in the HYAL2 gene on chromosome 3p21.

Associated genes (2):
- hyal2.L (hyaluronidase 2 L homeolog): implicated via orthology, IEA based on HYAL2 (Hsa)
- hyal2.S (hyaluronidase 2 S homeolog): implicated via orthology, IEA based on HYAL2 (Hsa)

Identifier: DOID:0070805
Synonyms: FRONTONASAL DYSPLASIA AND MYOPIA WITH OR WITHOUT CARDIAC MALFORMATION AND CLEFT LIP/PALATE; HYAL2-RELATED DISORDER; MCCS
Parent terms: is a autosomal recessive disease; is a syndrome
